GO term: negative regulation of alpha-beta T cell activation
Species: Mus musculus
Database: Gene Ontology annotations
Description: Any process that stops, prevents, or reduces the frequency, rate or extent of alpha-beta T cell activation.
Identifier: GO:0046636
Synonyms: down regulation of alpha-beta T cell activation; down-regulation of alpha-beta T cell activation; downregulation of alpha-beta T cell activation; negative regulation of alpha-beta T lymphocyte activation; negative regulation of alpha-beta T-cell activation; negative regulation of alpha-beta T-lymphocyte activation
Parent terms: is a regulation of alpha-beta T cell activation; is a negative regulation of T cell activation
Regulates: negatively regulates alpha-beta T cell activation
Child terms with annotated genes: negative regulation of alpha-beta T cell differentiation (34); negative regulation of alpha-beta T cell proliferation (14); negative regulation of NK T cell activation (3); negative regulation of CD4-positive, alpha-beta T cell activation (37); negative regulation of CD8-positive, alpha-beta T cell activation (7)
Aspect: biological process
Evidence codes: IBA biological aspect of ancestor; IDA direct assay

Genes annotated directly (2):
- Vsir (V-set immunoregulatory receptor): involved in, IBA
- Adora2a (adenosine A2a receptor): acts upstream of or within, IDA PMID:10069416

Further genes annotated to more specific terms (49):
Anxa1, Arg2, Ascl2, Bcl6, Btla, Cbfb, Cblb, Cd274, Cd300a, Cd44, Cd69, Dapl1, Foxp3, Gli3, Hfe, Hlx, Hmgb1, Ihh, Il2, Il4, Il4ra, Irf1, Itch, Jak3, Lgals1,
Lgals3, Lgals9, Loxl3, Pf4, Rc3h1, Rc3h2, Runx1, Runx3, Shh, Slc4a2, Smad7, Socs1, Socs5, Stat5a, Tarm1, Tbx21, Tnfrsf14, Tnfsf18, Tnfsf4, Twsg1, Xcl1, Zbtb7b, Zc3h12a, Zfp35
